SLC28A2
Homo sapiens, miEAA, miRTarBase mature

microRNAs (17):
- hsa-miR-106a-3p
- hsa-miR-122-3p
- hsa-miR-1281
- hsa-miR-1976
- hsa-miR-208a-5p
- hsa-miR-208b-5p
- hsa-miR-3121-5p
- hsa-miR-4279
- hsa-miR-4485-5p
- hsa-miR-450b-5p
- hsa-miR-4705
- hsa-miR-4719
- hsa-miR-4722-3p
- hsa-miR-6727-3p
- hsa-miR-6747-3p
- hsa-miR-6778-3p
- hsa-miR-6782-3p
